Organism: Saccharomyces cerevisiae S288C
Source: Saccharomyces Genome Database phenotype annotations

Genes whose perturbation gives this phenotype (1):
- SNF1 (AMP-activated serine/threonine-protein kinase catalytic subunit SNF1): conditional, classical genetics, similar reduction in mRNA accumulation for other glucose-repressible genes; on average, inhibiting s PMID:22761425

Phenotype: RNA accumulation: decreased (2NM-PP1)
Parent terms: is a RNA accumulation: decreased
